Disease: Fallopian Tube Neoplasms
Species: Rattus norvegicus
Database: Rat Genome Database disease ontology annotations
Description: Benign or malignant neoplasms of the FALLOPIAN TUBES. They are uncommon. If they develop, they may be located in the wall or within the lumen as a growth attached to the wall by a stalk.
Identifier: DOID:9000189
Synonyms: Fallopian Tube Neoplasm; neoplasm of fallopian tube; tumor of the fallopian tube
Parent terms: is a fallopian tube disease; is a Female Genital Neoplasms
Child terms with annotated genes: fallopian tube cancer (3)
Evidence codes: ISO sequence orthology

Genes annotated directly (1):
- Cdkn1b (cyclin-dependent kinase inhibitor 1B): ISO PMID:17927588

Further genes annotated to more specific terms (3):
- Mre11 (MRE11 double strand break repair nuclease)
- Msh6 (mutS homolog 6)
- Rad51c (RAD51 paralog C)
